miR-154-5p
Homo sapiens, TargetScan Human 7.2

Method: predicted from conserved seed matches in 3' UTRs; 8mer sites are usually the strongest, then 7mer-m8 and 7mer-A1

Predicted targets whose best site is 7mer-a1 (32):
NEBL DCLK1 CDKN2B MYO6 CLTC GRIN2B KCMF1 GAN TFCP2L1 SLC16A1 C8orf44-SGK3 PIP4P2 GDI2 HDIP1 DNAL1 AL354993.1 SPSB1 SPRED3 TNIK SRSF7 SRSF10 CISD2 APBA1 COX20 PCSK5
SEMA4F CHD7 CDK13 SGK3 TET3 SNX24 GUCY1A2

Predicted targets whose best site is 7mer-m8 (91):
ZHX2, PAWR, CCDC180, RBM7, CCDC43, CCND2, CSRNP3, WAC, ARHGAP42, CAPN7, UBE2H, NFIC, NAP1L1, LRRC40, DYRK1A, FZD8, ECE1, HOXD11, GPRIN3, HARBI1, CTDSPL2, STX7, PRKG2, COG6, DDX31,
PAPPA, FXR1, FBXL16, RAB5B, C6orf120, PLAGL2, SOCS5, CREB3L2, RYBP, LUZP2, TRAF3IP2, RIMKLA, PRKD3, COPS2, MAF, PEX5L, KDM7A, CNOT4, EVI5, PRKCA, HNRNPA0, ZNF451, LPP, ABHD15, CAMK2G,
BMPR1A, NEK9, USP31, IMPG1, SALL1, FOXP2, ADNP, RAB2A, SENP8, TCF12, S100PBP, MTUS1, PKNOX2, UBE2D3, NRF1, ATG7, ACVR2B, KAT7, TNFAIP3, DMXL1, AP5M1, PROSER2, TBC1D15, HECTD4, RNF11,
FSTL4, CIC, TSPYL5, SUSD5, SVOP, KLHL28, FNIP1, RMP64, LYVE1, MARCHF7, UST, PCGF5, TMEM108, TAOK1, PSMG4, ELK3

Predicted targets whose best site is 8mer (46):
AQP9, BBS7, BRAP, CADM2, CAPN6, CDH20, CHM, CMC1, CPEB3, CTBS, CUL2, DCAF16, DOCK1, DRP2, E2F5, FOXN3, GDA, HDHD2, HNRNPR, JAM3, KCNA2, LY9, LZIC, MAP4, NABP1,
NEMP1, NFYB, NPEPPS, NRXN3, PPP4R3A, PRKAA2, RAB29, RAD9B, SLC38A9, SOS2, SRPK1, STYX, TADA1, TMEM184B, TRPM7, TSHZ2, VPS4B, XPR1, ZEB2, ZMAT4, ZNF462
